CSRNP3 (cysteine and serine rich nuclear protein 3)
Homo sapiens, ChEA3 tissue library, heart

Content: genes co-expressed with the factor in samples of this tissue

Co-expressed genes (300):
KLF12, SYDE2, ERBB4, N4BP2, PANK3, TOP2B, BARD1, ZBTB10, ZNF644, CEP192, ZNF594, PTBP2, SP4, SPATA7, MLH3, ZNF254, ZFYVE16, ARL5B, RANBP17, FAM135A, SLF1, RLF, SMAD5, ZNF704, ATF7IP,
DZIP3, PDS5B, FAM111B, JMJD1C, PRLR, GPRIN3, PKN2, MPHOSPH9, ZNF776, SWT1, GAS2L3, IKZF2, PTAR1, PCM1, PPP1R9A, ADGRL3, CRYBG3, STAG1, ARHGAP5, TASOR, FANCL, ZNF678, CENPC, HFM1, MIB1,
ZFP14, LRP6, TBL1XR1, SIKE1, ZBTB41, SAMTOR, CEP70, BLTP1, IFT88, SNX13, NBAS, NLGN1, FEM1B, TMEM106B, GPATCH2, RP11-415I12.2, CEP57, CCDC88A, PYGO1, ZFX, ZNF12, TBC1D31, UBR1, LNX2, LIN7A,
ZNF480, CDK6, DOP1A, ZNF518B, TUT4, ZNF606, KIAA1143, PIBF1, CNTLN, SACK1B, SETX, CEP162, KIAA1586, EEIG2, CEP350, ERCC6L2, IL1RAPL1, CCNT2, ATAD2B, BMPR1A, VPS54, TIA1, MATCAP2, MAPK8, RSBN1,
MYO9A, ZNF709, CRNKL1, LTN1, NHLRC3, TBC1D32, MIS18BP1, RAPGEF6, CDKAL1, CTNNA3, KBTBD7, PSD3, SF3B1, ELF2, ESCO2, PDIK1L, ZNF184, RBAK, ZNF33A, WDR35, ZNF292, KIAA0825, DENND4C, RTTN, ELMOD2,
QSER1, ATM, LCORL, PLAG1, BTBD8, FOLH1, SENP7, DGKH, ZNF451, TRPC6, GAB1, ASPM, MKLN1, BDP1, ICE2, GPSM2, ZNF426, HECTD2, ZNF84, MMP16, DENND1B, APC, SCAF11, HLTF, RAPGEF2,
CNTRL, GAS2, RICTOR, ZNF138, EFCAB13, ZNF429, FIGNL1, IREB2, MRPL42, SPICE1, KRABD2, WDFY3, NRK, ZBTB44, RAD51B, PALS1, TXNDC16, PURB, INTS2, LIFR, POPDC1, LIN54, INPP4B, LNPEP, ZNF418,
MAP3K2, MAGI3, DPY19L1P1, SLK, ZNF772, L3MBTL4, ZNF654, MEF2A, CEP290, CASD1, LNPK, USP1, ZNF107, CTNNB1, CFAP418, ZNF250, AASDH, IL17RD, EFCAB7, ZNF510, ZDBF2, ZNF492, ZMYM1, GPRASP3, ZDHHC17,
LMBR1, LPP, ZNF141, ETNK1, BIRC6, ZNF14, MPDZ, ZNF367, C9orf72, MANEA, XRCC2, ATF2, STOX2, MAN1A2, KLHL15, LRRC40, ZNF572, PEG3, PBX1, ARID2, PALM2AKAP2, GTF2F2P1, ATE1, AC159540.14, LZIC,
ZDHHC15, ZSCAN12, ADAM22, ZNF354B, KLHL13, ZNF615, KLHL23, SPIN1, RP11-1264N5.1, HACE1, WDR76, KMT5B, RP11-255H23.2, ZNF501, ANGEL2, CYP39A1, CLHC1, ZNF91, CRPPA, ZNF627, ZC2HC1A, SETDB2, TPR, RANBP2, PHIP,
SLC8A1, U2SURP, ZBTB34, GUCY1A2, ZNF180, ESRRG, COL21A1, RNF144A, REST, CMTR2, MATR3, LIN9, SLC27A6, TRPM7, ZNF614, QKI, CEP43, SLC9C1, HECTD1, SEPSECS, MTPAP, AGL, DCLRE1A, ZNF527, MYNN,
ZKSCAN3, RBL1, CCDC102B, FAT1, ARFGEF1, NUDT21, LRRTM3, TRPM3, ZNF697, ESCO1, NIPBL, ANKRD36, ZNF780A, RP11-213G2.3, RFX3, AKAP5, FZD3, TMEM170B, CCDC141, FNIP1, PJA2, TRIM23, SOX5, ETAA1, ZFP82
